Phenotype: viable curved stubby vegetative cell
Species: Schizosaccharomyces pombe
Database: PomBase single-locus phenotype annotations
Description: A cell morphology phenotype in which a vegetatively growing cell is viable and is curved along the long axis, and the cell diameter is larger than normal and the cell length is shorter than normal. In a curved cell, the long axis follows a smooth bend rather than a straight line.
Identifier: FYPO:0002405
Synonyms: curved stubby viable cell; viable curved stubby cell during vegetative growth; viable curved watermelon-shaped vegetative cell
Parent terms: is a viable stubby vegetative cell; is a viable curved vegetative cell
Child terms with annotated genes: viable curved stubby septated vegetative cell (1)

Genes whose perturbation gives this phenotype (3):
- pht1 (histone H2A.Z-like protein Pht1): pht1delta (deletion, microscopy) PMID:7808414
- sdo1 (SBDS family ribosome maturation protein Sdo1): sdo1delta (deletion, microscopy) PMID:23697806
- SPOM_SPCC18.17C (proteasome non-ATPase regulatory subunit): hsm3delta (deletion, microscopy) PMID:23697806

Further genes annotated to more specific terms (1):
med6
